Set: MP:0005329 abnormal myocardium layer morphology
Species: Mus musculus
Database: Enrichr library MGI Mammalian Phenotype 2017
Set type: genes associated with a phenotype

Genes (78):
A1cf, Acvrl1, Aldh1a2, Alpk3, Por, Baz1b, Calcrl, Casp8, Cav1, Cdh2, Cisd2, Clu, Col1a1, Cxadr, Des, Efnb2, Erbb3, Fadd, Fas, Fkbp1a, Gja1, Hadha, Hdac2, Hey2, Hic2,
Hif1a, Hif3a, Hmga1, Hopx, Hspb8, Hspg2, Idua, Igf2r, Jarid2, Kifap3, Large1, Ldb3, Lepr, Map3k3, Mapk8, Mapk9, Mb, Mest, Mir1a-2, Mir208a, Myh6, Myo18b, Naca, Ncoa6, Nf1,
Ngf, Nkx2-5, Nos2, Notch1, Npr1, Nrg1, Pdpn, Pkp2, Pmm2, Ppara, Ppp1r13l, Prkca, Qki, Rb1cc1, Rbpj, Rcan1, Rxra, Serpinc1, Sgsh, Slc8a1, Sptb, Srsf10, Sufu, Tgfb2, Tnni3,
Ttn, Ube4b, Xirp1
